Relations of Homo sapiens FAM174B in MSigDB transcription factor motif sets, through Pathway Commons

FAM174B has its expression controlled by ESR1; TCF3.